# chitin synthase activity

Organism: Candidozyma auris
Source: Gene Ontology annotations
Aspect: molecular function
Evidence codes: IEA electronic annotation

Catalysis of the reaction: UDP-N-acetyl-D-glucosamine + [->4)-N-acetyl-beta-D-glucosaminyl-(1-](n) = UDP + [->4)-N-acetyl-beta-D-glucosaminyl-(1-](n+1).

Genes annotated directly: enables, IEA (4):
B9J08_002856, CJI97_002912, CJI97_003951, CJI97_005162

Identifier: GO:0004100
Parent terms: is a acetylglucosaminyltransferase activity
